Organism: Homo sapiens
Source: miEAA, miRTarBase mature

microRNAs (1):
hsa-miR-1-3p

microRNA set: ADAMTSL4
